Disease: Diffuse cerebral atrophy
Species: Homo sapiens
Database: DisGeNET, all sources
UMLS: C0598275
Class: Finding

Score 0.1 to 0.3 (34):
BTD, FMR1, GALC, GLB1, GNAO1, GRIN2A, KCNA1, MECP2, NEUROD2, PRKAR1B, RARS1, SCN2A, CDKL5, STXBP1, TBCD, TBP, CASK, CTSF, PIGQ, MED17, ATP6AP2, COG5, FARS2, PNKP, COG2,
ATP13A2, PIGP, TBC1D24, IRF2BPL, CARS2, SLC25A22, TRIM8, SIK1, ARX
